Organism: Homo sapiens
Source: Harmonizome dataset GO Biological Process Annotations 2025
Set type: biological process
Association: gene-biological process associations from curated gene annotations
Measurement: association by literature curation

Genes (17):
ABCA1, ABCA5, ABCG1, APOA1, APOA2, APOA4, APOC2, APOC3, APOE, APOM, CES1, CETP, CLU, LCAT, LIPC, LIPG, SCARB1

Gene set: reverse cholesterol transport
The directed movement of peripheral cell cholesterol, cholest-5-en-3-beta-ol, towards the liver for catabolism. (Gene Ontology, GO_0043691)
Link: http://amigo.geneontology.org/amigo/term/GO:0043691
